common variable immunodeficiency 8
Caenorhabditis elegans, Alliance of Genome Resources disease annotations

A common variable immunodeficiency that has material basis in homozygous mutation in the LRBA gene on chromosome 4q31.

Identifier: DOID:0081151
Synonyms: COMBINED IMMUNODEFICIENCY DUE TO LRBA DEFICIENCY; common variable immunodeficiency-8 (CVID8) with autoimmunity; Common Variable Immunodeficiency 8, with Autoimmunity; CVID8; LRBA DEFICIENCY; LRBA-RELATED CONDITION
Parent terms: is a autosomal recessive disease; is a common variable immunodeficiency
Evidence codes: IEA electronic annotation

Associated genes (1):
- sel-2 (Putative neurobeachin homolog): implicated via orthology, IEA based on LRBA (Hsa)
